Organism: Homo sapiens
Source: miEAA, NPInter mature

microRNAs (2):
hsa-miR-216b-5p, hsa-miR-24-2-5p

microRNA set: SLC7A6OS
